# Met (MET proto-oncogene, receptor tyrosine kinase)

Organism: Homo sapiens
Source: KEA3, NetworKIN library
Content: substrates predicted by NetworKIN

Predicted substrates (90):
JUP, SMC1A, EPS15, CCND1, PIK3R2, MYOD1, SH3GL1, SDC1, EGFR, ESR2, GRB10, GAB2, SH3GL2, SOS1, CDC42, KRT19, AR, PIK3CD, CLTC, PCNA, PTPRJ, EZR, IFNG, CTNND1, BCAR1,
CBL, SHC2, NRP1, CTNNB1, RANBP9, ARHGEF7, NCK2, EPN1, DNM2, STAT3, MAPK3, DSG1, EGF, LRIG1, SHC4, EPN2, PIK3R1, MTOR, CRKL, PTGS2, CDH2, FAS, CDH1, PIK3R3, FGF10,
SETD2, TRAF6, ITGB4, CRK, CTTN, GRB2, VAV1, CD34, PLXNB2, RB1, JUN, MAPK1, SMURF1, SRC, SHC3, HGS, EEA1, INPPL1, TPR, CBLB, CTNNA1, PDGFD, PAX5, SH3GLB2, WASL,
PXN, RRAS, NCK1, ARHGEF12, PIK3CB, PAK4, PTPN1, EPN3, CBLC, DNM1, INPP5D, PTEN, PIK3CA, PIK3CG, HGFAC
